Organism: Homo sapiens
Source: Enrichr library Rummagene kinases
Set type: gene sets mined from supplementary tables of open-access papers
Resource: https://rummagene.com/

Genes (1598):
ABCA6, ABCB6, ABCC3, ABCC5, ABCG1, ABI3BP, ABLIM1, ABLIM3, ACAA1, ACACA, ACAD11, ACADM, ACADVL, ACAP1, ACAP3, ACD, ACKR3, ACOT8, ACP5, ACSF2, ACSL1, ACSL5, ACSS2, ACSS3, ACVR1C,
ACVR2A, ADA, ADAMTS2, ADAMTS9, ADAMTSL4, ADAP1, ADARB1, ADCY5, ADD3, ADGRD1, ADGRG2, ADGRL2, ADGRL4, ADHFE1, ADM, ADNP, ADORA1, ADORA3, AEBP1, AGAP1, AGAP2, AGBL5, AGL, AGPAT3, AGPAT4,
AGRN, AGTR1, AIMP1, AKAP12, AKAP8, AKAP8L, AKT1, ALAD, ALDH1A2, ALG2, ALG6, ALG8, ALKAL2, ALMS1, ALOX15B, ALOX5, ALS2, AMDHD2, AMIGO2, AMPH, ANGPTL2, ANKRD13A, ANKRD13B, ANKRD17, ANKRD37,
ANKRD9, ANKS6, ANO8, ANTKMT, ANXA1, ANXA4, ANXA6, AOPEP, AP1AR, AP1M1, AP2M1, AP2S1, APBB1, APBB2, APMAP, ARAP3, ARGLU1, ARHGAP12, ARHGAP24, ARHGAP33, ARHGAP45, ARHGAP6, ARHGEF10L, ARHGEF11, ARHGEF28,
ARHGEF3, ARHGEF40, ARHGEF9, ARID1A, ARID4B, ARID5B, ARIH1, ARL6IP6, ARMCX4, ARRB1, ARRDC2, ARSA, ARV1, ASAP2, ASB1, ASPH, ATAD2B, ATF1, ATF3, ATG16L1, ATG5, ATOH8, ATOSB, ATP11C, ATP1A1,
ATP2A2, ATP2B4, ATP5F1E, ATP5F1EP2, ATP6V0A1, ATP6V0B, ATP6V1C1, ATRN, ATXN7L1, AUP1, AURKAIP1, B3GNT2, B4GALT2, B4GALT7, BABAM2, BACE2, BAIAP2, BAZ1A, BBC3, BBS1, BBS7, BCAR3, BCCIP, BCKDK, BCL3,
BCL6, BCL9L, BEX4, BICD2, BID, BIN1, BIRC2, BIRC3, BNC2, BOC, BRD4, BRPF1, BSCL2, BTD, BTK, C1QTNF3, C1QTNF7, C6, CA11, CAB39L, CABIN1, CABLES1, CACNA1C, CACNA1H, CADPS2,
CALM1, CALML4, CAMK2D, CAMTA2, CAPG, CAPN2, CAPN5, CAPN7, CAPZB, CASC3, CASD1, CAST, CAV1, CAVIN3, CBLB, CBLL1, CBLL2, CBY1, CCDC107, CCDC39, CCDC50, CCDC51, CCHCR1, CCND3, CCNG2,
CCR10, CCRL2, CD163, CD2BP2, CD37, CD44, CD47, CD53, CD7, CD72, CD79B, CDC16, CDC25B, CDC42BPA, CDC42EP4, CDH23, CDK1, CDK16, CDK9, CDKN1C, CDKN2A, CDKN2AIP, CDKN2B, CELF2, CEMIP,
CEMIP2, CENPV, CEP290, CEP63, CEP89, CEPT1, CFAP298, CFAP70, CFD, CFI, CFL2, CGGBP1, CHAMP1, CHD3, CHD6, CHD9, CHI3L1, CHIT1, CHL1, CHN1, CIRBP, CISD3, CIZ1, CKAP5, CKLF,
CLDN15, CLDND1, CLEC10A, CLEC12A, CLEC4A, CLINT1, CLK1, CLK4, CLMN, CLN5, CLPB, CLSTN1, CLSTN3, CLTC, CMC1, CMIP, CMTM3, CNIH3, CNNM3, CNOT12, CNR1, CNRIP1, CNST, CNTN3, CNTNAP1,
COA6, COASY, COG1, COG5, COG7, COL14A1, COL18A1, COL1A1, COL1A2, COL27A1, COL4A5, COL4A6, COL5A1, COL6A1, COL6A3, COPS7A, COPZ1, COPZ2, COQ9, COX19, CPA1, CPB1, CPNE8, CPSF4, CPSF6,
CRACR2B, CRAMP1, CREB5, CREBBP, CREBZF, CREM, CRIM1, CRTC1, CRTC2, CRYAB, CSF3, CSK, CST3, CST7, CSTF3, CTDP1, CTDSPL, CTDSPL2, CTHRC1, CTSA, CTSF, CUEDC1, CWC15, CXCL12, CYBA,
CYFIP2, CYLD, CYP26B1, CYP2R1, CYP4X1, CYREN, CYSTM1, CYTH1, CYTH4, CYTIP, CZIB, DAB2, DAPK3, DARS1, DBNDD2, DCAF1, DCAF5, DCLK1, DCN, DCP2, DCUN1D5, DCXR, DDAH1, DDB2, DDRGK1,
DDX17, DDX39A, DDX41, DDX42, DDX47, DDX5, DECR1, DENND1A, DENND2D, DGAT1, DGAT2, DGCR8, DGKD, DHRS1, DHX15, DHX16, DHX32, DHX8, DIAPH1, DIAPH2, DIPK1B, DIXDC1, DKK3, DLAT, DLC1,
DMD, DMKN, DMPK, DMXL1, DNAAF5, DNAJC4, DNASE1L1, DNM2, DNM3, DNMT1, DNMT3A, DOCK2, DOCK6, DOK2, DPM2, DPP7, DPYSL3, DTNA, DTX1, DUSP23, DUT, DXO, DYNC1LI2, DYRK2, DYSF,
EBF1, EBF4, ECH1, ECI2, ECM1, EDNRB, EDRF1, EFCC1, EFNA1, EGFL7, EGLN2, EGLN3, EHBP1, EIF2S1, EIF4E3, ELAC2, EMCN, EMG1, EMILIN1, EML3, EML4, ENO2, ENOPH1, ENPP2, EPAS1,
EPB41L2, EPB41L3, EPB41L4B, EPC1, EPC2, EPS8, ERF, ERG, ERI2, ERN1, ESAM, ETS1, ETV5, EXOC3L1, EXOC6, F10, F8, FAAH, FAM120B, FAM20A, FAM219B, FAM50A, FAM76B, FANCG, FAR2,
FASTK, FASTKD4, FBL, FBLN7, FBXL19, FBXO22, FBXO3, FBXO32, FBXO4, FBXO42, FBXO7, FBXW5, FBXW7, FCER2, FCMR, FCSK, FEZ1, FGF13, FGFR1, FHIP1B, FHOD1, FIP1L1, FKBP10, FKBP2, FLI1,
FLNB, FLRT2, FMC1, FMC1-LUC7L2, FMN1, FN3K, FOS, FOSL2, FOXRED1, FRMD6, FRS2, FRY, FRYL, FST, FSTL1, FXYD1, FYCO1, FZD6, G6PD, GAB1, GABRE, GALK1, GAREM1, GATA2, GATB,
GATM, GBE1, GBP1, GBP2, GBP3, GCFC2, GDE1, GDPD5, GEM, GET4, GFAP, GFUS, GLCE, GLDN, GLI3, GLIPR1, GLYCTK, GNAI1, GNPAT, GNPDA1, GOLGB1, GOLM1, GPAA1, GPAM, GPATCH2,
GPC3, GPD1L, GPER1, GPRC5B, GPT, GPT2, GSK3B, GSKIP, GSN, GSPT1, GSTT1, GTF3A, GUCY1A1, GUK1, GULP1, HAGHL, HAPLN3, HAS1, HAUS7, HCCS, HCFC1R1, HCFC2, HCLS1, HDAC7, HDAC9,
HDGFL3, HDLBP, HEBP2, HECTD2, HECTD3, HEG1, HELQ, HEMK1, HERC3, HEXB, HIC1, HID1, HIPK3, HIRIP3, HIVEP3, HK3, HLA-DMA, HLA-DMB, HLA-DQB1, HLA-DQB2, HLTF, HMCES, HMG20B, HNMT, HNRNPH3,
HNRNPLL, HNRNPM, HOXB3, HOXC9, HPGD, HPS4, HRAS, HSD11B1, HSD17B4, HSD17B6, HSF1, HSPA12B, HSPA14, HSPA2, HSPB7, HSPBAP1, HSPG2, HTRA3, HYI, ICA1, ICAM2, IDE, IFI27, IFI27L1, IFI27L2,
IFI44L, IFITM10, IFRD1, IFRD2, IFT140, IFT27, IGF1, IGFBP3, IGFBP7, IL15RA, IL16, IL17D, IL17RC, IL17RE, IL1R1, IL33R, IMP3, INF2, INO80E, INPP4B, INPP5K, INSIG1, INTS11, INTS14, IP6K2,
IPO11, IQGAP1, IRAG1, IRF2BP2, IRX2, ISLR, ITGA1, ITGA6, ITGA7, ITGA8, ITGAE, ITGB2, ITGB4, ITIH3, ITIH4, ITM2A, ITPA, ITPR1, ITPRID2, IVNS1ABP, JADE2, JCAD, JMJD1C, JMJD7, JTB,
JUND, KATNB1, KAZALD1, KAZN, KCNAB1, KCNIP3, KCNMA1, KCTD15, KCTD3, KDM5B, KDM7A, KHDRBS3, KIAA0040, KIAA0408, KIAA1217, KIF13A, KIF21A, KIF22, KIFC3, KLC4, KLF13, KLF3, KLHDC9, KLHL29, KMT5B,
KPNA1, KRT5, KTN1, L3HYPDH, LAMA4, LAMB1, LAMB3, LARP6, LAS1L, LCAT, LDHB, LDLRAD2, LENG8, LGALS12, LGALS3BP, LGI4, LHPP, LHX6, LIMCH1, LIN7A, LIPE, LMBRD1, LMF1, LMNA, LMO2,
LMO3, LNPEP, LNX1, LONRF1, LOXL1, LPAR1, LPAR2, LPCAT4, LRIF1, LRP1, LRRC14, LRRC15, LRRC32, LRRK1, LRRK2, LSM6, LSP1, LST1, LTBP1, LTBP4, LVRN, LYNX1, LYNX1-SLURP2, LYST, MACIR,
MAGI1, MAGI2, MALT1, MAN1B1, MAN2B1, MAOA, MAP1A, MAP2K6, MAP3K11, MAP3K8, MAPK13, MAPK3, MAPKAPK3, MAPKAPK5, MARCHF5, MARCHF6, MARK1, MARK2, MAST4, MBD5, MBNL1, MBNL2, MBOAT2, MBP, MBTPS1,
MCM9, MCMBP, MCOLN1, MCUB, MDC1, MDFI, MDH2, MDK, ME1, MECP2, MED12, MED16, MED23, MED26, MED7, MEF2C, MEF2D, MEIS1, MELTF, MEPCE, MESP1, METRN, METTL13, MFGE8, MFSD1,
MFSD12, MFSD6, MID1IP1, MIDEAS, MIDN, MIF4GD, MINDY3, MIPEP, MITD1, MKKS, MKLN1, MKNK2, MLPH, MME, MMP19, MMP2, MMP28, MMRN1, MMS19, MNDA, MNMIP1, MNT, MOB2, MOGS, MON1A,
MORC2, MOSPD3, MPDZ, MPG, MPP1, MPP3, MPZ, MPZL2, MRAS, MRC2, MRPL1, MRPS14, MRPS25, MRPS34, MRTFB, MSH6, MSR1, MTA2, MTA3, MTARC1, MTCH1, MTCH2, MTERF2, MTERF4, MTM1,
MTMR10, MTMR4, MTR, MTRR, MTURN, MTUS1, MVD, MX1, MX2, MXD4, MXRA8, MYBBP1A, MYH11, MYH14, MYL3, MYL6B, MYO18A, MYO1B, MYO1E, MZF1, N4BP1, N4BP2L1, N4BP2L2, NAA25, NAA30,
NAALAD2, NARS1, NAT10, NAV1, NAV2, NBAS, NCALD, NCAM1, NCBP2, NCBP2L, NCF4, NCKAP1L, NCLN, NCS1, NDFIP2, NDRG1, NDRG4, NDUFAF6, NECTIN3, NEDD4L, NEDD9, NEK1, NEK6, NEK9, NELFCD,
NELFE, NFATC1, NFIA, NFIC, NGLY1, NHERF1, NHERF2, NHLRC3, NHSL3, NIBAN2, NID1, NIN, NIPBL, NLE1, NLRP1, NLRX1, NMT1, NNAT, NOL3, NOSTRIN, NOTCH4, NOVA1, NPDC1, NPNT, NPR2,
NPR3, NPTN, NR2C1, NR3C2, NR4A2, NR4A3, NRF1, NRP2, NSD1, NSD3, NSFL1C, NT5DC2, NTM, NTN4, NTRK2, NTRK3, NUDT14, NUDT16L1, NUP214, NXPH3, OGT, OLFM1, OSGEPL1, OSR2, OXA1L,
P2RX1, P2RX6, P4HB, P4HTM, PABIR2, PALLD, PALMD, PAM16, PAOX, PARP10, PARP16, PATZ1, PAXX, PC, PCDH1, PCDH18, PCED1A, PCGF5, PCNX1, PCOLCE, PCTP, PDE5A, PDE8A, PDE8B, PDE9A,
PDIA5, PDK2, PDLIM2, PDLIM3, PDLIM7, PDZD2, PEA15, PEMT, PER3, PEX1, PEX19, PEX5, PFKFB3, PGRMC2, PGS1, PHF1, PHF14, PHF21A, PHF23, PHLDB2, PHPT1, PHYHIP, PI16, PICK1, PIGO,
PIGT, PIGZ, PIH1D1, PIK3R1, PIK3R3, PINK1, PIP4P2, PJA1, PKIG, PKN1, PKP1, PLA2G2A, PLAA, PLAAT5, PLCB4, PLCD1, PLCD4, PLD1, PLEKHA1, PLEKHG4, PLEKHG5, PLEKHG6, PLIN1, PLK2, PLOD2,
PLOD3, PLS3, PLSCR1, PLSCR4, PLXDC2, PLXNA2, PLXNA3, PLXNB3, PMEPA1, PML, PMM1, PMM2, PMP22, PNKD, PNMT, PNP, PNPLA2, PNPLA7, PODXL, POGK, POLB, POLR1H, POLR2H, POLR3E, POLR3H,
POMC, POR, POSTN, PPARG, PPFIA1, PPFIA3, PPIL2, PPM1A, PPM1G, PPM1M, PPP1CB, PPP1R14A, PPP1R16A, PPP1R1B, PPP1R21, PPP1R35, PPP1R7, PPP1R9B, PPP2R1B, PPP3CA, PPP3CB, PPP3CC, PPP6C, PRDM1, PRDM2,
PREB, PREX2, PRIMA1, PRKACB, PRKAG2, PRKAR1A, PRKCE, PRKCH, PRKD2, PROSER2, PRPF31, PRPF38B, PRR16, PRR29, PRRC2B, PSAP, PSMA4, PSMB10, PSMB4, PSMD11, PSME4, PSMF1, PTCH1, PTGDS, PTGER3,
PTK2B, PTPN23, PTPRB, PTPRE, PTPRF, PTPRG, PTPRS, PTS, PTTG1IP, PUF60, PUM1, PVR, PXN, PYHIN1, PYM1, QDPR, QKI, QSOX1, QTRT1, RAB11FIP5, RAB30, RAB34, RAB5IF, RAB6B, RABGAP1,
RABGAP1L, RABGGTA, RADIL, RAI2, RALGAPB, RAP1GDS1, RAP2C, RAPGEF1, RAPGEF5, RARA, RARS1, RASAL3, RASGRF2, RASIP1, RASSF1, RASSF4, RASSF5, RB1, RBM24, RBM26, RBM33, RBM42, RBPMS, RBPMS2, RCAN2,
RCC1, RCL1, RCN2, RCOR3, RDH14, RECK, REEP5, RER1, RFNG, RGS10, RGS11, RGS14, RGS19, RGS3, RHOBTB1, RILP, RIN2, RIN3, RIPK2, RIPOR2, RIT1, RNASEH2B, RNASEH2C, RNASET2, RND3,
RNF103, RNF111, RNF146, RNF166, RNF19A, RNF217, RNF41, RNH1, RNMT, RNPEP, RPGR, RPRD2, RPS6KA1, RPS6KB2, RPTOR, RRP1B, RTKN, RTL5, RTN1, RTN4, RUNX1, RUSC1, RUSF1, RXRA, RXYLT1,
S100A13, S100A16, SAMD4A, SAP18, SAP30L, SAT1, SATB1, SBNO2, SC5D, SCAMP2, SCARA5, SCARB1, SCFD1, SCG5, SCHIP1, SCN4B, SCNN1A, SCPEP1, SCRIB, SCRN2, SDC2, SDCBP2, SDF4, SDHAF2, SDHB,
SDR39U1, SEC11C, SEC24C, SEC61A1, SEC61A2, SELE, SELENBP1, SELP, SEMA4D, SEMA6A, SENP3, SEPHS2, SEPTIN1, SEPTIN11, SEPTIN4, SEPTIN6, SERGEF, SERPINA5, SESN1, SESTD1, SETDB2, SETX, SGCE, SGIP1, SGK2,
SH2D3C, SH3BGR, SH3BGRL3, SH3BP4, SH3D19, SH3GLB1, SH3KBP1, SH3PXD2A, SHFL, SHMT2, SHOX2, SIDT2, SIGIRR, SIGLEC1, SIGLEC24P, SIGLECL1, SIL1, SIPA1, SIRT3, SIRT7, SIX5, SKIC3, SLBP, SLC10A3, SLC12A9,
SLC15A4, SLC18A2, SLC19A1, SLC1A3, SLC1A5, SLC20A2, SLC22A17, SLC22A23, SLC25A25, SLC25A39, SLC25A46, SLC27A3, SLC35A2, SLC35C1, SLC35F5, SLC38A10, SLC38A2, SLC39A10, SLC39A14, SLC39A3, SLC39A6, SLC3A2, SLC43A1, SLC44A1, SLC4A7,
SLC52A1, SLC52A2, SLC5A6, SLC66A2, SLC75A1, SLC7A10, SLC7A6, SLC7A8, SLC9D1, SLCO2A1, SLCO2B1, SLCO3A1, SLCO4A1, SLITRK4, SLTM, SMAD3, SMAD4, SMAD6, SMAP1, SMAP2, SMARCA4, SMARCD2, SMCHD1, SMG6, SMOC1,
SMPD1, SMPDL3A, SMTN, SNAPC2, SNCAIP, SNED1, SNRNP25, SNRNP40, SNX13, SNX24, SNX8, SOCS2, SORBS1, SORBS2, SOS1, SPACDR, SPARC, SPATA13, SPHK2, SPIDR, SPINT2, SPOCK2, SPON2, SPTAN1, SPTBN1,
SPX, SRA1, SRCAP, SREBF1, SRF, SRPX, SRSF1, SRSF7, ST6GALNAC3, ST6GALNAC6, ST7, STAMBP, STARD13, STARD5, STARD9, STAT6, STIM2, STK39, STPG1, STRIP1, STUB1, STUM, STX3, STX4, STXBP6,
SULF1, SULF2, SUPT3H, SUPT6H, SYNE1, SYNGR1, SYNJ1, SYNPO2, TACC1, TAMALIN, TANC2, TANK, TARBP2, TASOR2, TAX1BP1, TBC1D10B, TBC1D16, TBC1D25, TBKBP1, TBX2, TBX3, TBXAS1, TC2N, TCAP, TCEA2,
TCEA3, TCEAL8, TCF12, TCF25, TEAD1, TEF, TEFM, TEKT3, TEPSIN, TESK1, TEX10, TEX261, TF, TFEC, TFG, TFPT, TGFBI, TGM5, THAP4, THBS1, THBS4, THEMIS2, THRA, THUMPD2, TIAL1,
TIAM2, TIMMDC1, TIMP1, TJP2, TK2, TLE5, TLN2, TM6SF1, TM7SF2, TM9SF4, TMCC1, TMCC3, TMEM100, TMEM123, TMEM126B, TMEM141, TMEM164, TMEM165, TMEM175, TMEM184B, TMEM201, TMEM237, TMEM248, TMEM25, TMEM259,
TMEM62, TMEM63B, TMEM80, TMEM88, TMEM8B, TMEM9B, TMTC1, TMTC2, TMUB1, TMX3, TNC, TNFAIP6, TNFSF12, TNFSF12-TNFSF13, TNFSF13, TNIP1, TNMD, TNNC2, TNNI2, TNNT2, TNNT3, TNPO2, TOPORS, TP53BP1, TP53I13,
TP53INP2, TPD52, TPK1, TPM2, TPP2, TPPP3, TPR, TPRA1, TPRG1, TRADD, TRAF3, TRAPPC13, TRAPPC14, TRAPPC6A, TRIB2, TRIM25, TRIM27, TRIM29, TRIM35, TRIM41, TRIM47, TRIT1, TRMO, TRNAU1AP, TRO,
TRPV2, TRRAP, TSC22D2, TSC22D3, TSEN34, TSLIG3A, TSPYL2, TTC12, TTC32, TTI1, TTLL5, TUBA4A, TUT1, TWIST1, TXLNA, TXNDC5, TXNIP, TYMP, TYMS, TYW3, UAP1, UBALD2, UBE2D1, UBE2E1, UBE2G1,
UBE2I, UBE2Q2, UBE3B, UBFD1, UBL7, UBN1, UBP1, UBTF, UBXN1, UCHL1, UCHL5, UCK2, UGP2, ULK2, ULK3, UNC119, UNC45A, UPP1, USF2, USP1, USP15, USP2, USP24, USP35, USP40,
USP53, VAC14, VAMP1, VAMP4, VAMP8, VCL, VDR, VEGFD, VIT, VPS13A, VPS13B, VPS51, VSIG4, VWA5A, WARS2, WASF1, WASHC5, WDR13, WDR33, WDR54, WDR86, WDSUB1, WNK1, WNK2, WRAP73,
WRNIP1, WSCD1, WWP2, XBP1, XPO1, XPR1, YARS1, YBX2, YIPF1, YWHAH, ZBTB1, ZBTB16, ZBTB21, ZBTB47, ZC3H14, ZCWPW1, ZDHHC9, ZFAND3, ZFAT, ZFP62, ZFPL1, ZGLP1, ZGPAT, ZMAT1, ZMYM1,
ZMYND15, ZNF174, ZNF318, ZNF385A, ZNF423, ZNF449, ZNF467, ZNF511, ZNF512B, ZNF518B, ZNF579, ZNF580, ZNF608, ZNF623, ZNF641, ZNF644, ZNF691, ZNF740, ZNF76, ZNF775, ZNF800, ZNRD2, ZZEF1

Gene list: PMC5668942-supp Gr.216721.116 Supplemental Data S2.xlsx-Adipose Subcutaneous IR-TE-FBLN2 INSR
Study: PMC5668942
